GO term: monooxygenase activity
Species: Xenopus tropicalis
Database: Gene Ontology annotations
Description: Catalysis of the incorporation of one atom of molecular oxygen (O2) into the substrate and the reduction of the other atom of O2 to water.
Identifier: GO:0004497
Parent terms: is a oxidoreductase activity
Child terms with annotated genes: arachidonate monooxygenase activity (23); steroid hydroxylase activity (24); retinoic acid 4-hydroxylase activity (2); 3-demethoxyubiquinol 3-hydroxylase activity (1); oxidoreductase activity, acting on paired donors, with incorporation or reduction of molecular oxygen, NAD(P)H as one donor, and incorporation of one atom of oxygen (30); oxidoreductase activity, acting on paired donors, with incorporation or reduction of molecular oxygen, reduced flavin or flavoprotein as one donor, and incorporation of one atom of oxygen (107); oxidoreductase activity, acting on paired donors, with incorporation or reduction of molecular oxygen, reduced iron-sulfur protein as one donor, and incorporation of one atom of oxygen (3); oxidoreductase activity, acting on paired donors, with incorporation or reduction of molecular oxygen, reduced pteridine as one donor, and incorporation of one atom of oxygen (6); oxidoreductase activity, acting on paired donors, with incorporation or reduction of molecular oxygen, reduced ascorbate as one donor, and incorporation of one atom of oxygen (6); oxidoreductase activity, acting on paired donors, with incorporation or reduction of molecular oxygen, another compound as one donor, and incorporation of one atom of oxygen (11); deoxyhypusine monooxygenase activity (1); inositol oxygenase activity (1); all-trans retinoic acid 18-hydroxylase activity (1)
Aspect: molecular function
Evidence codes: IBA biological aspect of ancestor; IEA electronic annotation

Genes annotated directly (5):
- LOC100490281: enables, IBA
- foxred2 (FAD-dependent oxidoreductase domain containing 2): enables, IBA
- cyp26c1 (cytochrome P450 family 26 subfamily C member 1): enables, IEA; IBA
- cyp26b1 (cytochrome P450 family 26 subfamily B member 1): enables, IEA; IBA
- cyp26a1 (cytochrome P450 family 26 subfamily A member 1): enables, IEA; IBA

Genes annotated directly: enables, IEA (127):
coq6, coq7, cyp11a1, cyp11b1, cyp17a1, cyp19a1, cyp1a1, cyp1b1, cyp1c1, cyp1d1, cyp20a1, cyp21a2, cyp24a1, cyp27a1, cyp27a1.2, cyp27a1.3, cyp27b1, cyp27c1, cyp2a13l, cyp2a6, cyp2a6.10, cyp2a6.11, cyp2a6.12, cyp2a6.13, cyp2a6.2,
cyp2a6.3, cyp2a6.4, cyp2a6.5, cyp2a6.6, cyp2a6.7, cyp2a6.8, cyp2a6.9, cyp2ac1, cyp2b6, cyp2c19, cyp2c37, cyp2c8, cyp2c8.2, cyp2c8l, cyp2d6, cyp2e1.2, cyp2f1, cyp2f1.2, cyp2f1l, cyp2g1, cyp2g1l, cyp2h2, cyp2h2.2, cyp2j2, cyp2j6,
cyp2j6l, cyp2k1.2, cyp2k1.3, cyp2k1.4, cyp2k1.5, cyp2k1.6, cyp2k1.7, cyp2k1.8, cyp2k4, cyp2k4.2, cyp2k6, cyp2k6.2, cyp2k6.3, cyp2k6.4, cyp2r1, cyp2u1, cyp2w1, cyp2w1l, cyp39a1, cyp3a4, cyp3a4.2, cyp3a5, cyp46a1, cyp46a1.2, cyp46a1.3,
cyp46a1.4, cyp46a1.6, cyp4b1, cyp4b1.2, cyp4b1.3, cyp4b1.4, cyp4b1.5, cyp4b1.6, cyp4f2, cyp4f22, cyp4v2, cyp4v2.2, cyp51a1, cyp7a1, cyp7b1, cyp8b1, cyp8b1.2, dbh, dop1a, LOC100487054, LOC100487846, LOC100491773, LOC100494106, LOC100495359, LOC100495518,
LOC100496967, LOC100497899, LOC101731511, LOC105945483, LOC105947503, LOC116410450, MGC108322, MGC69353, MGC69416, moxd1, moxd2, nos2, pah, pam, ptgis, tbxas1, th, th2, tph1, tph2, XB1001094, XB5761350, XB5769266, XB5798854, XB5848842,
XB5880541, XB5919979

Further genes annotated to more specific terms (65):
- LOC116406636
- fmo5.2 (flavin containing dimethylaniline monoxygenase 5 gene 2)
- cmah (cytidine monophospho-N-acetylneuraminic acid hydroxylase)
- ch25h (cholesterol 25-hydroxylase)
- LOC116406635
- tyr (tyrosinase)
- nos3 (nitric oxide synthase 3)
- LOC100145285
- LOC105945848
- LOC101733893 (prostaglandin-E(2) 9-reductase-like)
- LOC100492603 (dimethylaniline monooxygenase [N-oxide-forming] 2-like)
- LOC116406634
- akr1c2 (aldo-keto reductase family 1, member C2)
- nos1 (nitric oxide synthase 1)
- akr1c3 (aldo-keto reductase family 1, member C3)
- cyp2k4.4 (cytochrome P450 family 2 subfamily k member 4 gene 4)
- LOC100492641 (tyrosinase-like)
- kmo (kynurenine 3-monooxygenase (kynurenine 3-hydroxylase))
- akr1c1 (aldo-keto reductase family 1, member C1)
- LOC734139 (novel aldo-keto reductase family 1 c (akr1c) protein)
- LOC100492165
- LOC100497262 (cholesterol 25-hydroxylase-like protein 1, member 1)
- LOC100490986
- LOC100491603
- MGC89174 (MGC89174 protein)
- LOC100145323
- LOC100486242 (tyrosinase-like)
- fmo4l (flavin-containing monooxygenase FMO GS-OX-like 4 like)
- LOC116409681 (aldo-keto reductase family 1 member C15-like)
- LOC100494900
- akr1c4 (aldo-keto reductase family 1, member C4)
- XB5895996 (provisional ortholog of carbonyl reductase 1)
- LOC100489254 (dimethylaniline monooxygenase [N-oxide-forming] 5)
- LOC100489107 (dimethylaniline monooxygenase [N-oxide-forming] 5)
- LOC101732279
- fa2h (fatty acid 2-hydroxylase)
- mical3 (microtubule associated monooxygenase, calponin and LIM domain containing 3)
- agmo (alkylglycerol monooxygenase)
- LOC116406435 (aldo-keto reductase family 1 member C15-like)
- hmox2 (heme oxygenase 2)
- faxdc2 (fatty acid hydroxylase domain containing 2)
- LOC100497808
- msmo1 (methylsterol monooxygenase 1)
- LOC100490956
- fmo2 (flavin containing dimethylaniline monooxygenase 2)
- LOC100489408 (dimethylaniline monooxygenase [N-oxide-forming] 2)
- akr1d1 (aldo-keto reductase family 1, member D1)
- LOC100497425 (cholesterol 25-hydroxylase-like protein 1, member 2)
- LOC100494741
- mtus2 (microtubule associated scaffold protein 2)
- LOC100494522 (aldo-keto reductase family 1 member C1 homolog)
- dohh (deoxyhypusine hydroxylase)
- fbxw8 (F-box and WD repeat domain containing 8)
- sqle (squalene epoxidase)
- LOC100498621
- hmox1 (heme oxygenase 1)
- fmo5 (flavin containing dimethylaniline monoxygenase 5 gene 1)
- tyrp1 (tyrosinase-related protein 1)
- LOC100495200
- fmo3 (flavin containing dimethylaniline monoxygenase 3)
- mical2 (microtubule associated monooxygenase, calponin and LIM domain containing 2)
- LOC100036663
- fmo1 (flavin containing monooxygenase 1)
- LOC100494435
- miox (myo-inositol oxygenase)
